Organism: Mus musculus
Source: Gene Ontology annotations
Aspect: molecular function
Evidence codes: IEA electronic annotation; ISO sequence orthology

Genes annotated directly (1):
- Calcr: enables, IEA; ISO

Further genes annotated to more specific terms (6):
Ackr5, Calcrl, Crcp, Ramp1, Ramp2, Ramp3

GO term: calcitonin family receptor activity
Combining with any member of the calcitonin family (e.g. adrenomedullin, adrenomedullin 2 (intermedin), amylin, calcitonin and calcitonin gene-related peptides (CGRPs)) to initiate a change in cell activity.
Identifier: GO:0097642
Parent terms: is a G protein-coupled peptide receptor activity
Child terms with annotated genes: adrenomedullin receptor activity (4); calcitonin gene-related peptide receptor activity (4); calcitonin receptor activity (2); amylin receptor activity (3)
